# 2-Aminoethyl diphenylborinate

Organism: Homo sapiens
Source: DSigDB
Evidence: PubChem bioassay activity

Targets (5):
- TDP1 (tyrosyl-DNA phosphodiesterase 1): Potency 16.3601 uM
- ALOX15 (arachidonate 15-lipoxygenase): Potency 0.631 uM
- VDR (vitamin D receptor): Potency 10.0 uM; Potency 14.1254 uM; Potency 17.7828 uM
- CYP3A4 (cytochrome P450 family 3 subfamily A member 4): Potency 12.5893 uM
- CYP1A2 (cytochrome P450 family 1 subfamily A member 2)
